# dicarboxylic aminoaciduria

Organism: Xenopus tropicalis
Source: Alliance of Genome Resources disease annotations
Evidence codes: IEA electronic annotation

An amino acid metabolic disorder that is characterized by an excess urinary excretion of aspartate and glutamate acidic amino acids.

Associated genes (1):
- slc1a1 (solute carrier family 1 (neuronal/epithelial high affinity glutamate transporter, system Xag), member 1): implicated via orthology, IEA based on SLC1A1 (Hsa); IEA based on Slc1a1 (Mmu)

Identifier: DOID:0060650
Synonyms: DCBXA; Dicarboxylic amino aciduria; Dicarboxylicamino Aciduria; dicarboxylicaminoaciduria; Glutamate and aspartate transport defect; glutamate-aspartate transport defect
Parent terms: is a autosomal recessive disease; is a intellectual disability; is a Renal Aminoacidurias; is a amino acid metabolic disorder
